Organism: Homo sapiens
Source: Harmonizome dataset GO Biological Process Annotations 2015
Set type: biological process

Genes (80):
ADORA2B, ADORA3, AP1G1, AZGP1, B2M, C3, CADM1, CCL2, CD226, CD28, CD40, CLCF1, CRHR1, CRTAM, EXOSC3, F2RL1, FADD, FCER1A, FCER1G, FCER2, FGR, FOXP3, FZD5, GAB2, HFE,
HLA-E, HLA-F, HLA-G, HPX, HSPD1, IFNG, IL12A, IL12B, IL12RB1, IL13, IL1B, IL2, IL21, IL23A, IL23R, IL4, LAG3, LAMP1, LTA, MALT1, MAP3K7, MR1, MS4A2, NCR3, NECTIN2,
NOD2, NOS2, NSD2, P2RX7, PAXIP1, PRKCZ, PVR, RSAD2, SASH3, SH2D1A, SH2D1B, SNX4, STAT5A, STAT5B, STAT6, STX4, STX7, SYK, TBX21, TGFB1, TNF, TNFSF13, TNFSF4, TRAF2, TRAF6,
VAMP7, VAMP8, XCL1, ZBTB1, ZP3

Set: positive regulation of leukocyte mediated immunity
Any process that activates or increases the frequency, rate, or extent of leukocyte mediated immunity. (Gene Ontology, GO_0002705)
Link: http://amigo.geneontology.org/amigo/term/GO:0002705
